Organism: Schizosaccharomyces pombe
Source: Gene Ontology annotations
Aspect: biological process
Evidence codes: IBA biological aspect of ancestor

Genes annotated directly (3):
- rad51 (RecA family recombinase RAD51): involved in, IBA
- rad50 (DNA repair protein Rad50): involved in, IBA
- dmc1 (RecA family recombinase DMC1): involved in, IBA

Further genes annotated to more specific terms (35):
rik1, hrk1, mcp6, bqt4, csi1, alp14, nuf2, mde4, cdc2, meu13, rap1, alp7, spc25, klp2, bqt1, rec8, taz1, csm1, spc24, plo1, raf1, bqt3, dis1, wpl1, cnd1,
ndc80, sgo1, pds5, kms1, sad1, dhc1, rec11, ccq1, pli1, bqt2

GO term: chromosome organization involved in meiotic cell cycle
A process of chromosome organization that is involved in a meiotic cell cycle.
Identifier: GO:0070192
Synonyms: chromosome organisation involved in meiosis; meiotic chromosome organization
Parent terms: is a chromosome organization; is a meiotic cell cycle process
Child terms with annotated genes: homologous chromosome pairing at meiosis (7); meiotic chromosome condensation (1); meiotic telomere clustering (12); meiotic sister chromatid segregation (5); meiotic centromere clustering (10)
